thiolester hydrolase activity
Caenorhabditis elegans, Gene Ontology annotations

Catalysis of the reaction: RCO-SR' + H2O = RCOOH + HSR'. This reaction is the hydrolysis of a thiolester bond, an ester formed from a carboxylic acid and a thiol (i.e., RCO-SR'), such as that found in acetyl-coenzyme A.

Identifier: GO:0016790
Synonyms: thiolesterase activity
Parent terms: is a hydrolase activity, acting on ester bonds
Child terms with annotated genes: hydroxyacylglutathione hydrolase activity (1); palmitoyl-(protein) hydrolase activity (8); acyl-CoA hydrolase activity (20); fatty acyl-[ACP] hydrolase activity (1); S-formylglutathione hydrolase activity (1)
Aspect: molecular function
Evidence codes: IEA electronic annotation

Genes annotated directly: enables, IEA (4):
C31H5.6, K05B2.4, T05E7.1, W03D8.8

Further genes annotated to more specific terms (27):
- aho-3 (Alpha/beta hydrolase domain-containing protein aho-3)
- ath-1 (palmitoyl-protein hydrolase)
- C17C3.1 (Acyl-coenzyme A thioesterase 8)
- C17C3.3 (Acyl-coenzyme A thioesterase 8)
- C25H3.14 (Acyl-coenzyme A thioesterase 13)
- C25H3.3 (Acyl-coenzyme A thioesterase 13)
- C37H5.13 (Acetyltransferase;Acyl-coenzyme A thioesterase 8;RRM_2 domain-containing protein)
- C45B2.6 (phospholipase A2)
- C50B6.9 (Serine aminopeptidase S33 domain-containing protein)
- D2021.4 (Acyl-CoA thioesterase-like C-terminal domain-containing protein;HotDog ACOT-type domain-containing protein)
- F01D5.7 (Serine aminopeptidase S33 domain-containing protein)
- F01D5.8 (Serine aminopeptidase S33 domain-containing protein)
- F25E2.3 (Acyl-CoA thioesterase II)
- F42H10.6 (Putative esterase F42H10.6)
- F57F4.1 (HotDog ACOT-type domain-containing protein)
- fasn-1 (Fatty acid synthase)
- hach-1 (3-hydroxyisobutyryl-CoA hydrolase, mitochondrial)
- ipla-7 (PNPLA domain-containing protein)
- ndx-8 (Peroxisomal coenzyme A diphosphatase ndx-8)
- ppt-1 (Palmitoyl-protein thioesterase 1)
- T07D3.9 (HotDog ACOT-type domain-containing protein)
- T22B7.7 (HotDog ACOT-type domain-containing protein)
- Y17G7B.3 (hydroxyacylglutathione hydrolase)
- Y41E3.18 (Serine aminopeptidase S33 domain-containing protein)
- Y48G10A.1 (S-formylglutathione hydrolase)
- Y71G12A.4 (AB hydrolase-1 domain-containing protein)
- Y87G2A.2 (Acyl-coenzyme A thioesterase 8)
